Organism: Sus scrofa
Source: Gene Ontology annotations
Aspect: biological process
Evidence codes: IEA electronic annotation

Genes annotated directly (2):
- NOTCH1 (notch receptor 1): involved in, IEA
- HES1 (hes family bHLH transcription factor 1): involved in, IEA

GO term: negative regulation of pro-B cell differentiation
Any process that stops, prevents or reduces the frequency, rate or extent of pro-B cell differentiation.
Identifier: GO:2000974
Synonyms: negative regulation of pro-B lymphocyte differentiation
Parent terms: is a negative regulation of lymphoid progenitor cell differentiation; is a regulation of pro-B cell differentiation
Regulates: negatively regulates pro-B cell differentiation
